microRNA set: TXNDC5
Species: Homo sapiens
Database: miEAA, miRTarBase mature

microRNAs (21):
- hsa-miR-27a-3p
- hsa-miR-3928-5p
- hsa-miR-503-5p
- hsa-miR-342-3p
- hsa-miR-30a-5p
- hsa-miR-1199-3p
- hsa-miR-6806-3p
- hsa-miR-766-3p
- hsa-miR-513a-5p
- hsa-miR-27b-3p
- hsa-miR-505-5p
- hsa-miR-30b-5p
- hsa-miR-30d-5p
- hsa-miR-196b-5p
- hsa-miR-216b-3p
- hsa-miR-30c-5p
- hsa-miR-30e-5p
- hsa-miR-6761-5p
- hsa-miR-31-5p
- hsa-miR-3120-3p
- hsa-miR-4530
